Organism: Mus musculus
Source: Mouse Genome Informatics, Mammalian Phenotype annotations of single-gene genotypes

Genes whose perturbation gives this phenotype (1):
- Awat2 (acyl-CoA wax alcohol acyltransferase 2): Awat2<tm1.2Golc>/Awat2<tm1.2Golc> PMID:32851726; Awat2<tm1.2Golc>/Y PMID:32851726

Phenotype: conjunctival telangiectasia
vascular lesion formed by dilation of a group of small blood vessels in the conjunctiva
Identifier: MP:0006193
Synonyms: conjunctival telangiectases; conjunctival telangiectasias; conjunctival telangiectasis
Parent terms: is a telangiectasia; is a abnormal conjunctival vasculature morphology
